positive regulation of mRNA 3'-end processing
Canis lupus familiaris, Gene Ontology annotations

Any process that activates or increases the frequency, rate or extent of mRNA 3'-end processing.

Identifier: GO:0031442
Synonyms: up regulation of mRNA 3'-end processing; up-regulation of mRNA 3'-end processing; upregulation of mRNA 3'-end processing
Parent terms: is a regulation of mRNA 3'-end processing; is a positive regulation of mRNA processing
Regulates: positively regulates mRNA 3'-end processing
Aspect: biological process
Evidence codes: IEA electronic annotation

Genes annotated directly (2):
- DHX36 (DEAH-box helicase 36): involved in, IEA
- NCBP1 (nuclear cap binding protein subunit 1): involved in, IEA
